microRNA set: negative regulation of cell adhesion mediated by integrin (GO:0033629)
Species: Mus musculus
Database: miEAA, GO Annotations indirect mature

microRNAs (28):
- mmu-miR-466i-5p
- mmu-miR-125b-2-3p
- mmu-miR-384-5p
- mmu-miR-17-5p
- mmu-miR-466l-5p
- mmu-miR-599
- mmu-miR-466d-5p
- mmu-miR-1894-3p
- mmu-miR-3964
- mmu-miR-30c-5p
- mmu-miR-362-5p
- mmu-miR-224-5p
- mmu-miR-134-5p
- mmu-miR-425-5p
- mmu-miR-466k
- mmu-miR-181a-5p
- mmu-miR-149-5p
- mmu-miR-320-3p
- mmu-miR-875-3p
- mmu-miR-1943-5p
- mmu-miR-1970
- mmu-miR-30d-5p
- mmu-miR-15a-5p
- mmu-miR-541-5p
- mmu-miR-30a-5p
- mmu-miR-30b-5p
- mmu-miR-30e-5p
- mmu-miR-3470b
